Childhood Acute Erythroid Leukemia
Homo sapiens, Harmonizome dataset DisGeNET Gene-Disease Associations

Link: https://www.disgenet.org/browser/0/1/0/C1332937
Set type: disease
Association: gene-disease associations curated from genetic association studies
Measurement: genetic association by data aggregation from genome-wide association and other genetic association studies

Genes (8):
CDX4 CEBPA FANCB GATA2 JAK1 RELA STAT3 ZMYND8
